# positive regulation of binding

Organism: Homo sapiens
Source: miEAA, miRPathDB GO Biological process mature

microRNAs (22):
- hsa-miR-1-3p
- hsa-miR-133b
- hsa-miR-221-3p
- hsa-miR-181a-5p
- hsa-miR-206
- hsa-miR-138-5p
- hsa-miR-27a-3p
- hsa-miR-199a-5p
- hsa-miR-20a-5p
- hsa-miR-574-3p
- hsa-miR-29a-3p
- hsa-miR-744-5p
- hsa-miR-125a-5p
- hsa-miR-490-5p
- hsa-miR-132-3p
- hsa-miR-491-5p
- hsa-miR-29b-3p
- hsa-miR-92a-3p
- hsa-miR-21-5p
- hsa-miR-106a-5p
- hsa-miR-9-5p
- hsa-miR-149-5p
